# U6atac snRNP

Organism: Homo sapiens
Source: Gene Ontology annotations
Aspect: cellular component
Evidence codes: IDA direct assay; IEA electronic annotation; NAS non-traceable author statement

A ribonucleoprotein complex that contains small nuclear RNA U6atac, the Lsm2-8 heptameric ring complex, as well as several proteins that are unique to the U6atac snRNP, most of which remain associated with the U6atac snRNA both while the U6atac snRNP is free or assembled into the U4atac/U6atac snRNP or into a series of spliceosomal complexes.

Genes annotated directly (9):
- LSM8 (LSM8 homolog, U6 small nuclear RNA associated): part of, NAS PMID:10545122
- LSM3 (LSM3 homolog, U6 small nuclear RNA and mRNA degradation associated): part of, NAS PMID:10545122
- LSM6 (LSM6 homolog, U6 small nuclear RNA and mRNA degradation associated): part of, NAS PMID:10545122
- LSM4 (LSM4 homolog, U6 small nuclear RNA and mRNA degradation associated): part of, NAS PMID:10545122
- LOC105375683 (uncharacterized LOC105375683): part of, IEA
- LSM5 (LSM5 homolog, U6 small nuclear RNA and mRNA degradation associated): part of, NAS PMID:10545122
- LSM2 (LSM2 homolog, U6 small nuclear RNA and mRNA degradation associated): part of, NAS PMID:10545122
- SART3 (spliceosome associated factor 3, U4/U6 recycling protein): colocalizes with, IDA PMID:14749385 | part of, NAS PMID:10545122
- LSM7 (LSM7 homolog, U6 small nuclear RNA and mRNA degradation associated): part of, NAS PMID:10545122

Complexes and other annotated entities (16):
- HSALNT0389306: part of, IEA
- HSALNT0389305: part of, IEA
- non-protein coding lnc-RPRML-1:4: part of, IEA
- HSALNT0022287: part of, IEA
- HSALNT0390214: part of, IEA
- HSALNT0141097: part of, IEA
- non-protein coding lnc-MARC1-3:1: part of, IEA
- HSALNT0190576: part of, IEA
- HSALNT0248657: part of, IEA
- non-protein coding lnc-MARC1-3:2: part of, IEA
- HSALNT0141096: part of, IEA
- novel transcript: part of, IEA
- HSALNT0089912: part of, IEA
- HSALNT0210627: part of, IEA
- HSALNT0055046: part of, IEA
- HSALNT0130220: part of, IEA

Identifier: GO:0005691
Synonyms: snRNP U6atac
Parent terms: is a spliceosomal snRNP complex
